Malignant Neoplasms (part 2 of 3)
Homo sapiens, DisGeNET, all sources

UMLS: C0006826
Class: Neoplastic Process

Score below 0.1, mostly text-mined, continued:
HACE1, PREX1, USP28, FANCM, FKBPL, CLSPN, ROBO3, HMGN5, NAA25, ZC3H12A, CPEB4, SETD7, NECTIN4, NUAK2, SOX7, ZNRF3, LOXL4, HOPX, KISS1R, CCDC54, MTG1, SCGB3A1, HTRA3, TMEM54, MIR155HG,
AGAP2, PRAP1, GSTO2, PPARGC1B, APCDD1, FEZF1-AS1, TINCR, BTBD8, SNHG15, NCR3LG1, BCAR4, HAGLR, MIRLET7B, MIRLET7C, MIR30B, MIR328, MIR372, MIR374A, MIR383, MIR490, MIR519D, MIR500A, LINC00273, GGTLC5P, MIR590,
GGTLC3, GGT2P, HULC, GGTLC4P, MIR758, MIR454, NNT-AS1, LINC-ROR, PANDAR, IRAIN, CCEPR, ACVRL1, PLIN2, APLNR, ALDH3A1, SLC25A5, ARHGAP1, BMAL1, ASPH, BCHE, BTF3, BTG1, CAPNS1, SERPINH1, ENTPD5,
CDH2, CDH3, CDH11, CETN1, CGB3, CHGB, CHRM3, TPP1, CNGB1, CNR1, COL1A2, COL11A1, CPE, CPT1A, CSH1, CSH2, CSHL1, CSNK1E, CSNK2A2, CST1, CTNNA1, CTNND2, CTSZ, CYP2J2, DAPK3,
DCK, DCX, DDB2, AKR1C1, DHX9, DSPP, DUSP5, E2F2, S1PR1, EEF1B2P2, EFNA1, EIF1AX, ERCC3, ETFA, EYA2, FABP4, BPTF, FBLN1, FCGR2A, FDPS, FGF8, FOXE1, FLNB, NR5A1, FYN,
G6PC1, GDF2, GFI1, GJB2, GNRHR, GRK5, GPX2, CXCL3, GSPT1, H3-3A, H3-3B, HAS1, HBB, HELLS, HLA-E, HNRNPU, HOXA1, HOXA5, HOXA13, HOXD@, HSD17B1, HYAL1, IGSF1, IL2RB, IL3RA,
IL6R, IL7R, IL15RA, IRAK1, IRF2, ITGA3, ITGB2, ITK, JARID2, ANOS1, KCNK3, KCNQ1, KIR3DL2, KLRC1, KLRD1, LCP1, LGALS8, LIFR, LTBR, MAX, MCC, ME1, MEIS1, MGP, MICB,
CXCL9, MMP10, MMP15, MPL, MT1B, MTHFD1, MTX1, MVD, NDN, NEFL, NFATC2, NOP2, PNP, NPR2, NRF1, NTHL1, OCA2, OPA1, OPCML, PCSK6, PAX6, PCBP1, SERPINA5, PCNT, PCYT1A,
PDGFA, ENPP1, PF4, PLA2G4A, PLAGL2, PLCB2, PLD2, PPA1, SRGN, MAPK9, PSMD4, PTGER4, PTMA, PTPRZ1, NECTIN2, RAG1, RBBP6, RBP4, REV3L, RFX1, RORA, RPS6, RPS6KA2, RPS19, RXRA,
SAA1, SALL2, SERPINB3, SERPINB4, SRL, XCL1, SELPLG, SIAH2, SON, SSX1, CRIPTO, TEAD4, TMBIM6, TLE1, TSPAN7, TP53BP2, TRIO, TRPS1, TSPY1, SLC35A2, UTRN, XPA, ZIC1, ARHGEF5, NR4A3,
SMC1A, PLA2G6, TAGLN2, RGS5, API5, MADD, USO1, RNASET2, VAMP8, ADAM23, CDK5R1, TRPA1, TM4SF5, SART1, HGS, DYRK1B, ZBED1, DLG5, TRIP13, SELENOF, EIF2AK3, ROCK2, NAPSA, ADAMTS1, KDM4A,
BMS1, SETDB1, BCL2L10, FRAT1, TROAP, ACTR2, RASGRP1, G3BP1, SPRY2, VAV3, NXF1, UBD, PRDX4, POLQ, ERP29, RAB40B, LILRB4, WWP2, ESM1, PRDM5, PTPRT, KAT7, FAM107A, AKAP13, GALNT6,
PADI2, PARK7, ECD, MLXIP, KDM2A, MPRIP, STAB1, FBXW11, SYNE1, RYBP, TRAM1, CABIN1, MMD, RBFOX2, PLA2G15, SMPX, LETMD1, SOSTDC1, CLIC4, FBXO8, AGO1, ZBTB32, SIGLEC7, PELP1, MTBP,
GLS2, HCAR1, BHLHE22, TOX3, DLL1, MYLIP, BRD7, PRSS50, CARD10, IRAK4, CKLF, CPA4, CLEC1B, UCHL5, DDX41, PRRX2, LIMA1, SCLY, PPIL1, ANLN, TRPM4, LAMTOR1, SLC52A1, BRF2, CHDH,
OTUB1, NSUN5, PRR11, CISD1, CMAS, RAD18, C1GALT1, PMEPA1, KIF15, RTN4, PAK5, KIDINS220, MTUS1, XPO5, KLHL1, FNDC3B, NDRG4, WDR77, BHLHE41, NOX5, SUV39H2, HAND2-AS1, RAB11FIP1, VANGL1, IMMP2L,
MINDY4, MIEN1, ECRG4, DOT1L, NT5C1A, SPINK7, KDM2B, ACCS, PPP1R9B, PTPN5, MASTL, SNHG12, CABLES1, GGTLC1, CGB5, CGB8, SAT2, CDCA5, UCN3, ARL11, SPPL3, CMTM3, LRRC15, CD109, MUC17,
IL34, LYPD4, DNAJB7, TAFA4, AMOT, SLC5A8, HFM1, TMPRSS6, RASSF6, IMMP1L, TET3, FLCN, SKA1, FOXK1, NEIL2, RICTOR, PCSK9, H19, FFAR4, SOX2-OT, USP17L2, LINC-PINT, RTL1, MIRLET7D, MIRLET7E,
MIRLET7I, MIR134, MIR181C, MIR187, MIR196A2, MIR27B, MIR30E, MIR95, PIM3, MIAT, MIR331, MIR339, CISD2, MIR382, MIR433, MIR485, MIR202, MIR193B, MIR498, MIR504, RASSF10, MIR592, MIR92B, KRT8P3, MIR675,
MIR940, C20orf181, SYCE1L, KLLN, LUCAT1, BANCR, APOBEC3A_B, BLACAT1, LOC102724197, LINC01638, SERPINA3, ABCA4, ABL2, ACHE, ACO2, ACTA2, ACTG2, ADARB1, ADCYAP1R1, ADRB3, GRK2, AP2A1, AHSG, AMFR, AMPD1,
APCS, AQP4, RND3, ARNT, ARSB, ASCL2, ATF1, ATP2A3, ALDH7A1, ATP5F1B, ADGRB1, BAK1, BIK, BMP1, BMP6, BMPR1A, BNIP3L, C4BPA, C5AR1, CA8, CALD1, CAMK4, CASP2, CAV2, CBFA2T3,
CBS, CCNF, CCNG2, FLVCR2, CD1A, CD9, CDC27, CDH5, CDH6, CHRNA3, CIRBP, CLCN3, CLN3, CMM, CNTN1, COL4A2, CP, CPT2, CRHR1, CST6, CTBP1, CYP3A7, CYP2A13, AKR1C2, CYB5R3,
DLX2, DNA2, DNAH8, TSC22D3, DVL1, EDA, EFNB2, ELF5, ELK1, EMP2, EMP3, ENPEP, EPHA7, EPHB3, EPHB6, NR2F6, EZH1, FBP1, FGF3, FGF9, FGF10, FOXF2, FLG, FLT3LG, FMR1,
FRK, FRZB, FUCA1, FUT8, GAD1, GAD2, GAS1, KAT2A, GDF1, MSTN, GHRHR, GJB1, GLDC, GML, MKNK2, GRM1, GZMA, H1-0, UBE2K, HLA-DPB1, HLA-F, HNRNPA2B1, HPN, HPR, HSD11B1,
IARS1, IFN1@, IFNA2, INHBA, INS, IRF6, IRF7, ITGA9, ITPR1, KCNMA1, KIF11, KRT5, KRT14, LAMP1, LIG1, LOXL1, LRP5, CYP4F3, TM4SF1, MAGEA4, MAT1A, MCM5, MEF2C, MEF2D, MEIS2,
MAP3K1, MAP3K5, MGAT5, MAP3K11, AFDN, MMP19, MUC3A, MUC6, TRIM37, GADD45B, MYH2, NAB2, NAP1L1, DRG1, NELL2, NEO1, CNOT3, NOVA1, NPR1, OPRD1, P2RY2, PAPPA, PARN, PCDH8, PDK4,
ENPP2, PENK, PF4V1, PGC, PIGR, PKD1, PLAGL1, PLCL1, PLEK, PLXNB1, PMS1, POLH, POLR2E, PPP1CA, PPP2R1B, PRKACG, PRKCE, PRKCI, MAPK6, MAP2K2, PRPS1, PRSS8, PSMB8, PTGER2, PTMAP4,
QSOX1, PTPN3, PTPRA, PTPRD, PTPRK, RAB1A, RAB27A, RAC2, RAC3, RAP1GAP, RBM4, UPF1, RFC1, RPL22, RPL36A, RPN2, RRAD, S100A2, MAPK12, SAT1, ATXN1, SCN1A, CCL3, CCL22, SDHA,
SELL, SEMA3F, SFTPD, SGCB, FBXW4, SIPA1, SLC22A2, SNRPN, SSTR3, STAT4, SYP, TBL1X, TCF12, TRG, TFAP2B, TFCP2, THAS, THBS4, KLF10, TIE1, TLN1, SEC62, TLR5, NR2E1, TSPAN8,
TNFAIP2, TPD52L2, TPR, TRAF1, TRO, PHLDA2, TTR, TNFSF4, SUMO1, SCGB1A1, UGT2B7, UCK2, USP4, VRK1, WNT3, WNT10B, YWHAE, BSND, MAFK, KAT6A, MLLT10, YEATS4, ANP32A, RBM10, KDM5C,
TRRAP, AXIN1, FOXN1, RUVBL1, PSMG1, HSD17B6, HYAL2, ADAM15, CCN5, ASAP2, FUBP1, BTRC, PKD2L1, SMC3, CCNB2, CCNE2, PDCD5, BUB3, NOLC1, LHX2, LIPG, RECQL5, NCR1, QKI, MAP4K4,
RASAL2, EEF1E1, RAB3D, CYTIP, PPM1F, MDC1, EIF4A3, RB1CC1, GINS1, TLK1, IQSEC1, USP15, RBX1, THOC1, SMC4, EDIL3, OPTN, BCAP31, TOB1, ZNF197, SLC9A6, CRTAP, MYBBP1A, DDX17, LAMTOR5,
HTATIP2, GNLY, SORBS1, TXNRD2, RAD51AP1, CELF1, DLL3, NFAT5, PTGES3, CHL1, NEK6, ADAM28, MRPS30, LYVE1, PAPOLA, FASTK, DBF4, CBX1, TMED10, NUS1P3, ADAMTS13, HHLA2, CORO1A, LZTS1, FZD10,
FILIP1L, OIP5, PHLDA1, CILK1, NLRP1, MORC2, ATF6, RAB3GAP1, TNIK, LPIN1, USP24, ZNF629, MAU2, SIRT5, TNFRSF13B, TSPAN12, ARL2BP, CORO1C, DAPK2, SGK3, IL17RA, CIZ1, ARIH1, PART1, PTPN22,
DGCR5, CABYR, FBXO4, EHF, NOX1, HTRA2, TRBV16, TRBV7-9, RACGAP1, SPANXA1, EHD2, CTAG2, SYCP3, IGK, DESI2, NDUFA13, APH1A, NUSAP1, IGF2-AS, PLAC8, FZR1, ATRAID, NCKIPSD, MED15, PTRH2,
RASD1, MPC1, ZNF44, ARID4B, DCUN1D1, ERRFI1, WNT4, DGCR8, UGT1A10, UGT1A9, DDX56, OTUD4, LY6K, SAMD9, ASPN, PGPEP1, CASZ1, MKS1, SLFN12, MTPAP, RIF1, FANCI, LARP6, LGR4, MCM10,
GPRC5D, DDX43, KLK15, FERMT1, CCDC88A, BTBD7, AGK, ST6GALNAC1, ZNF395, UNC45A, KMT2E, AJAP1, CFC1, RNF20, GKN1, PRMT8, BCCIP, FAM20C, CIAPIN1, VANGL2, SCYL1, INTS2, ZNF398, CHD8, NCOA5,
TP53INP2, SAV1, BRCA3, RINT1, FKBP10, BCORL1, HEATR6, CARD9, CDK15, RTN4R, BRD9, ASPSCR1, MAPKAP1, MMP28, DHRS11, ADIPOR2, NEIL1, TBL1XR1, EHMT1, LPCAT1, ESRP2, ULBP2, TSGA10, ZNF436, TXNDC5,
FIP1L1, SPRY4, SHARPIN, FCRL5, JAM3, ITCH, PHF6, CARD11, MAP1LC3A, AFAP1L2, TNS4, NUDCD1, PYGO2, NAPRT, FOXP2, TP53INP1, ZNF501, LRRC3B, NUS1, TWIST2, TPPP2, OSCP1, IQGAP3, S100A16, OR2AG1,
KIF18B, ZNF569, ASPRV1, CLEC12A, IDO2, BCL6B, HCA1, ZNF763, TUSC7, SCARA5, SCAI, TRIM59, POTED, ZAR1, NANOS2, HSD17B13, CENPW, SMIM10L2A, GASAL1, GTF2H5, MIR154, MIR219A1, MIR7-2, EIF2AK4, MIR302B,
MIR367, MIR371A, SUMO1P3, MIR501, MIR505, SMIM10L2B, MIR539, MIR421, MIR551B, MIR574, MIR589, MIR625, MIR638, MUC5B, TSPY3, DNLZ, SPANXA2, NBAT1, MIR802, MIR873, MIR543, MIR944, TRAP, LOC100288966, TSPY10,
MIR1207, H3P41, H3P12, FALEC, PGR-AS1, SCHLAP1, PRNCR1, TP53COR1, TPTEP2-CSNK1E, CERNA3, RN7SL263P, SIRT1-AS, H3P47, AADAC, ACACB, ACO1, ACP5, ADCYAP1, ADH4, PARP4, ALOX15B, ERGIC1, AMHR2, AMY1A, AMY1B,
AMY1C, APOA4, APOBEC1, APOC3, RHOB, SERPINC1, ATOX1, ATP6V0C, ATP7B, BAGE, BCKDHB, BCL2L2, BMX, BTC, KLF9, SERPING1, FMNL1, PTTG1IP, SLC25A20, CALU, CAPG, CAPN2, CAPN6, CBFB, CCNG1,
CD1B, CD1C, CD3D, CD5, CD6, CD58, CD81, ADGRE5, CDH4, CDK3, CD52, CTSC, CHM, CLC, CLCA1, CLK1, CCR1, CCR3, CMKLR1, PLK3, COL4A1, COL5A2, COL6A3, COMP, SLC31A1,
CPM, CRY1, CSK, CSNK2A1, CTAA1, CTRL, CTSE, CYBB, CYP27A1, DAB1, DIO3, DMP1, DPEP1, DPYSL2, SLC26A3, DSC3, DSG2, DTYMK, DUSP4, E2F6, EEF1A2, EFNA2, EGR3, EIF2S1, ELN,
EMP1, SLC29A1, STOM, EPHA8, EYA4, EVX1, EYA1, F8, FAAH, FANCB, FANCG, FBLN2, FCGR1BP, FCN2, FER, FES, FGR, FKBP2, FOXG1, FMOD, FOSL2, FPR1, FRA6E, FRA7G, FTH1,
FZD2, GAB1, GBX2, GCK, B4GALT1, GCLM, GLUD1, GLUD2, GOT2, UTS2R, GPR17, GPR35, ARHGAP35, GTF2H2, GTF2H3, HABP2, HCLS1, HCRT, HTT, HDC, CFH, HGD, HGFAC, HLA-DQA1, HLA-DQB1,
HNRNPD, HNRNPL, HOXB4, HOXC6, HOXC10, HOXD3, HOXD9, HPD, AGFG2, HSPA8, HSP90AA2P, HSP90AB1, DNAJB1, IFI16, IFIT1, IFIT3, IGFBP6, IGHG3, IGL, IL1R1, IL2RG, IL3, IL11RA, FOXK2, IMPA1,
INHA, INPP4A, INSM1, INSRR, IREB2, IRF5, ITGA7, ITGAE, ITGAL, JAG2, KCNA5, KIR3DS1, KLK2, KIFC1, KRT16, LAIR1, LAMC1, LIMK1, LIMK2, LIPE, LLGL2, LNPEP, VWA5A, LTB, LTBP3,
SH2D1A, CAPRIN1, SMAD5, MAPT, MAS1, MATK, MAZ, MCM3, SMCP, ADAM11, MDH1, MDH2, MEF2A, MELTF, SCGB2A1, CIITA, MID1, MLLT3, MPST, MYO1B, MT1F, MT1JP, MT2A, MYH9, MYO6,
PPP1R12A, NFE2, NHLH1, NQO2, NODAL, NOTCH4, NUCB2, NUMA1, NUP88, SLC67A1, OTX2, OVOL1, OXA1L, P2RX4, P4HA1, PAFAH1B1, PAK2, PBX3, PDCD2, PDGFB, ENPP3, PFKP, PFN2, PHF1, SERPINB6,
SERPINE2, PIGA, PKD2, PKP2, FXYD3, PLXNA2, PNN, POLG, POLR2A, POU3F3, POU5F1B, MED1, PPID, PPP2CA, PPP2R1A, PPP3R1, PPT1, PKN1, MAP2K5, PSMA1, PTGER3, PTPN12, PYCR1, RAB27B, RAD9A,
RAD23B, RAD51B, RAG2, RAN, RAP1B, RAP2B, RBL1, RBP2, RCVRN, RGS1, ABCE1, RNU1-4, SNORA73A, ROM1, RPA1, RPL5, RPS3, RPS7, RPS15A, RRBP1, RREB1, RTKN, SORT1, SAA2, SAFB,
SARS1, SCN10A, CCL7, SDC4, SELENOP, SFRP5, SRSF2, SRSF6, SGCG, SHOX2, SI, SKI, SKIL, SLC2A4, SLC18A2, SLC25A1, SMARCC1, SMARCE1, SMO, SOX5, SPTAN1, SRD5A2, SREBF2, SRM, SRPK2,
SSAV1, SSTR5, SSX4, SUV39H1, TAP2, TAPBP, TARBP2, CNTN2, TCN1, TFAP2C, TGFB1I1, TGFBR3, TGIF1, TGM3, TM4SF4, TPBG, TPI1, TRPC1, TRPC4, TSN, UBB, UGT2B17, UPP1, USF1, VCL,
WIPF1, WNT6, WNT2B, WNT9A, XBP1P1, YES1, ZIC3, ZNF143, ZBTB16, TRIM25, ZYX, LEPQTL1, ST8SIA4, HRX, NUP214, PDHX, CUL5, PTP4A2, AD5, IFT88, CLLS2, GPR68, ST8SIA2, SLC14A2, NRIP1,
CHAF1B, USP11, NAA10, BRAP, FZD6, HYAL3, PLA2G10, SRPX, CUL3, CUL1, SMARCA5, IRS4, CDC42BPA, SEMA7A, PPFIA1, MMP23B, IKBKG, IFITM1, PIR, CDK10, NOP14, EIF3C, URI1, CD164, RIPK2,
FGF18, CCN6, MGAM, SELENBP1, LIMD1, RNF8, SEMA5A, ANGPTL1, DNAJA3, USP6, USP2, USP10, USP8, NMI, MAP3K13, DDX21, SLC33A1, HACD1, MTA2, NOG, GCNT3, S1PR2, TRIP10, TCEAL1, TAOK2,
FHL5, HAND2, CHST3, KIF23, EI24, MACROH2A1, CCL4L2, SPAG6, RBM39, KIF20B, NFE2L3, RIN1, NCOR1, NCOR2, CLCA2, MICAL2, VGLL4, ESPL1, SETD1A, RNF144A, TRIM14, LRIG2, MAGI2, TOX4, DDX46,
TNFSF15, PTBP3, CASP8AP2, PARP3, UBA2, IL18BP, PDZK1IP1, TSHZ1, GDF11, NBR2, KATNB1, KLF2, IRF9, PIAS3, WFDC2, SPAG11B, IFITM3, SPON2, HAX1, MAD2L2, SEC23B, CREB3, AGPAT2, SIVA1, SPAG5,
TRIM16, NPRL2, EBP, TCFL5, CCR9, HSPH1, CCL27, FGL2, C1QL1, JTB, EHMT2, COPS6, METAP2, RAB31, OGFR, CNMD, SOX30, ADAMTS5, WDHD1, KLK8, DUSP10, CHP1, USP18, TREX1, STK38,
ACOT7, PUF60, CPEB3, FAN1, PTGR1, ZNF423, KANK1, RHOBTB2, SIK2, NCSTN, ADNP, COTL1, SIRT4, MACF1, SCRIB, KAT6B, ZMYND8, LDOC1, TMEFF2, RAB38, BRD1, KIF4A, RAD54B, ASF1A, ARMC8,
L3MBTL1, APPL1, WSB1, TES, INTS1, TINF2, CKAP2, HBP1, NSG1, LAMP3, DKK2, IL17B, TNFRSF21, PCDH17, SRPX2, IGHV3OR16-7, IGHV3-52, UBE2T, BLNK, TMOD4, OLA1, PKN3, DNMT3L, SERTAD1, CERS2,
NOP53, EFEMP2, SH3KBP1, SOX8, ADGRE2, POLR1H, DUOX2, IL21R, MBL3P, SOST, DERL2, SDF4, CLDN18, NT5C3A, BFAR, TLR8, PLA1A, YTHDF2, ISYNA1, ETV7, ACKR4, AZIN1, METTL13, ADA2, LRP1B,
SHC3, BCO1, UGT1A8, UGT1A6, UGT1A4, PDP1, RAB39A, DYM, ERCC6L, DPP8, ST7L, NSUN2, ALKBH5, SOHLH2, SARS2, PARPBP, MOCOS, ATG16L1, CDCA8, SHQ1, ATAD3A, PACC1, ASXL2, PSPC1, PI4K2A,
HES6, BATF3, ENOSF1, URGCP, KDM4D, ENAH, AP5M1, ADCY10, CAND1, USE1, GSDMB, ZC4H2, RCC2, PDGFC, METTL3, CCL28, DPYSL5, LXN, CTNNBIP1, ADAMTS9, PDSS2, PLXDC1, CBX8, RAB22A, NDRG3,
WDR48, SLAMF7, MUC3B, OVOL2, OPRPN, SCAF1, IL22RA1, NTN4, PBOV1, AFAP1, BACH2, TNN, TP53AIP1, PRDM16, CDH23, ERAP2, MLST8, ARHGEF28, RHBDF1, FBRS, HHIP, CSMD1, CPEB1, TNS3, DEPTOR,
IL25, CENPH, RAPH1, GATM, AHNAK, CHAC1, DERL1, CERS4, RIOX1, E2F8, ZNF750, CARF, KDM8, BAALC, GGNBP2, RMI1, CEP70, WNT10A, ITIH5, ASXL3, ZFP91, WNT5B, ZBP1, SLC38A1, CDT1,
CDCA3, HDAC10, TMPRSS13, HORMAD1, PPP1R1B, MAF1, ING5, BRMS1L, AKT1S1, PROK1, MAML2, SYVN1, MCM8, BEX2, CBX2, PHF5A, MIR503HG, ATAD1, ATOH8, SACK1A, DCLK3, TSPYL5, LMLN, SLC25A21, CREB3L1,
DPP9, NEK9, ORAI3, MYOCD, OPN4, SLC46A1, HELQ, SLAMF6, PTPMT1, UHRF2, WDFY2, DCD, ALKBH2, CHDM, CPT1C, DCBLD2, IL31RA, CCDC26, VPS37A, AMER1, FOXR2, GATA5, BRI3BP, DYNLL2, HT,
GSC, COMMD1, PAQR3, KLB, CREBRF, IRX2, PEBP4, CDCA2, DNAAF4, RNF168, DACT2, RHOV, PGAM5, ARID2, MLKL, NLRC3, PIKFYVE, CCNY, JAZF1, FNDC5, CERS6, NCR3, ASPM, IL4I1, IFNL3,
IFNL1, SLC13A5, CAVIN1, RABL3, DLX6-AS1, TMED10P1, RAB37, CPP, ACTBL2, GEN1, ASPG, TBPL2, TIPE3, CCL4L1, LRRC26, KPNA7, MIRLET7A3, MIR124-1, MIR124-2, MIR127, MIR16-1, MIR198, MIR199B, MIR7-1, MIR7-3,
MIR98, POTEKP, MIR302C, MIR330, MIR369, MIR370, MIR379, MIR422A, MIR31HG, MIR362, MIR493, MIR432, MIR502, MIR506, MIR508, MIR509-1, HYCC1, MIR484, POTEM, FLVCR1-DT, H3P16, NORAD, XAGE1B, XAGE1A, SPAG11A,
HNRNPA1P10, MIR33B, MIR411, MIR564, MIR584, MIR613, MIR616, MIR618, MIR622, MIR628, MIR634, MIG7, CASC8, OIP5-AS1, RGPD2, MIR766, HPP1, SNHG8, MIR300, MIR888, MIR301B, MIR216B, MIR938, MIR942, MIR885,
MIR889, MIR760, ZNF667-AS1, DUX4, MIR1258, MIR1270, MIR1297, MIR2909, MIR466, MAGI2-AS3, CBR3-AS1, DSCAM-AS1, LINC00665, BCL2L2-PABPN1, RAB4B-EGLN2, MIR4443, ERVK-20, LNCNEF, AK6, LOC102724594, LINC02210-CRHR1, LOC108004545, ERVK-32, MNS16A, H3P13,
H3P17, H3P42, ABCA2, AOC1, ACTL6A, ACYP2, ADARB2, ADCY1, ADCY2, ADH1A, ADH6, ADH7, ADK, AP2B1, TLE5, AFM, AGTR2, AHCY, ALDOA, AMBP, AMD1, AMELX, AMPH, ANK1, ANXA3,
ANXA4, ANXA13, APLP2, APOD, AQP9, TRIM23, ARF1, RHOC, RHOG, ARRB1, ARRB2, ARSF, ASPA, ATIC, ATP1A1, ATP12A, ATP2A2, ATP4A, KIF1A, NKX3-2, BCAT1, BCS1L, BLMH, BMPR1B, BMPR2,
BPHL, CA11, CACNA2D1, CALML3, CCNH, CCT6A, CD5L, CD8B, SCARB1, CD48, LRBA, CDC25B, CEBPE, CELP, CEACAM4, RCC1, AKR1C4, CHIT1, LYST, CKB, ERCC8, CCR8, ACKR2, CNN1, CNR2,
COL4A5, COL4A6, COL7A1, COL17A1, CPB2, CR2, CRAT, CRIP1, CRYGC, CSNK1D, CSNK1G2, CSTB, CSTF2, CYP4B1, CYP26A1, CYP51A1, DBN1, DBP, DBT, DDX1, DDX10, DFFA, DGCR, DGUOK, DHPS,
DIAPH1, DIO1, DLG1, DLG3, DLX1, DLX3, DLX4, DLX5, DNM1, DNASE2, DYNC1H1, DOCK2, DOCK3, DPYS, DSC1, DSC2, DSG1, DSP, DUSP3, DUSP7, DUSP9, DUT, DVL3, E2F5, EBF1,
S1PR3, EEF1D, EEF2, MEGF8, EGR2, ELK4, EPHA5, EPHX2, EPS15, ETV2, FABP1, FAH, FCAR, FCGRT, FDFT1, FGF5, FGL1, FHL1, FKBP1A, FKBP1AP1, FKBP1AP2, FKBP1AP3, FKBP1AP4, FOXD1, FLNC,
FRAXB, FUT2, IFI6, GABRA3, GALC, GALNS, GALNT2, GBP1, GCHFR, GCNT1, GFPT1, GFRA1, GJA4, GLI3, GMDS, GNAI2, GOLGA2, GPD2, GPLD1, GPR4, FFAR2, GSR, BRF1, GZMM, HBE1,
HBZ, SERPIND1, HIP1, MNX1, HLF, HLX, HMBS, HMGCS2, FOXA3, HNMT, HNRNPH1, HNRNPH2, HOXA4, HOXC8, HOXD8, HOXD10, ERAS, PRMT2, HSD11B2, DNAJA1, HSPA1L, FOXN2, ICAM2, ID3, IL12RB2,
ILF3, INPP1, ISL1, ITGA4, ITGB6, ITPKA, KARS1, KCNJ3, KCNJ11, KHK, KIF5B, KPNB1, LAMA5, LAMB3, LDHC, LIMS1, LLGL1, LRP2, LRPAP1, LSS, LTA4H, LY75, MAG, MAGEA2, MAGEA11,
MAGEA12, MAOB, MAP4, MARK1, MBP, MBS1, MC2R, ME2, MAP3K3, MGAT3, SCGB2A2, MIA2, ATXN3, MLF1, MAP3K10, MNT, MPG, MPI, MT1G, MT1H, MT1L, MTNR1A, MYH6, MYH11, MYL2,
MYO5A, MYO10, NAGA, HNRNPM, NASP, NBL1, NFATC3, NFIC, NFIL3, NFKBIE, NID1, NINJ1, NNAT, NONO, OGN, OMP, OPRL1, SIX6, OSBP, CLDN11, P2RY1, P2RY4, PAX7, PCDH9, PCK2,
PDB1, PDC, PDE3A, PDE4B, PDE4D, PDE7A, PDHA1, PFDN5, PFKFB2, CDK14, PGD, PHF2, PKP1, PLOD1, PLRG1, PLS3, PNOC, PMM2, PON3, POU2F2, POU3F2, POU4F1, POU4F2, PPIB, PPM1A,
PPM1B, PPP1R3A, PPP1R8, PPP2R2C, PPP2R5C, PPP2R5E, NPY4R, PREP, PRF1, PRKCH, MAPK13, MAP2K3, PSPN, PROC, PRODH, PRPS2, WNK3, PRSS1, RELN, PSAP, PSMA6, PSMA7, PSMB4, PSMB5, PSMD7,
PSME2, PSPH, PTGDS, PTGFR, PTPN2, PTPN14, PTPRF, PTPRG, PTPRO, PYGB, RAB6A, RAB13, RAD17, RALA, RALGDS, RANBP2, RDX, RELB, RFC3, RFC4, RGS4, RHAG, RLN1, RING1, RLN2,
RP9, RPE, RPL34, RPLP1, RPS6KB2, RPS15, CLIP1, RSU1, RYK, S100A12, SALL1, CLEC11A, SCTR, CCL11, CCL17, CXCL11, SEL1L, SEMG1, SRSF5, SRSF7, TRA2B, SFTPB, ST3GAL1, ST3GAL4, SLAMF1,
SLC1A3, SLC4A1, SLC5A1, SLC6A6, SLC6A12, SLC7A1, SLC8A1, SLC14A1, SLC18A1, SLCO1A2, SLC22A5, SLN, SNCB, SOD3, SOX1, SOX15, SPAG4, SQLE, SRD5A1, SRP72, RO60, ITPRID2, STAR, STAT2, AURKC,
STXBP3, SYN1, TACC1, TAF1, TBP, TBXA2R, TCP1, TRA, PPP1R11, TDG, THRA, TIA1, TNNC1, TNNI3, TNR, TOP2B, TPM4, TRPC5, TTPA, UBP1, UCP1, UMPS, UPK2, UQCRH, UROD,
VASP, VEGFB, VIPR2, BEST1, VSNL1, WARS1, EIF4H, CLIP2, WNT7B, ZIC2, ZNF148, ZNF224, PTP4A1, PXDN, EOS, SLC39A7, BRD3, NCOA4, SLC25A16, SHOC2, CSRP3, XRS, TAF15, AKAP1, ELL,
MKKS, DVL1P1, ESS2, PICALM, GFI1B, H2AC13, H2AC15, H2AC16, H2AC17, H3C1, H3C4, H3C3, H3C6, H3C11, H3C8, H3C12, H3C10, H3C2, UXT, SNHG3, DOC2A, DHX16, KLF11, RAE1, MAP4K3,
ENC1, MMP23A, HAT1, DGKZ, AGPS, APOL1, LMO4, FCN3, CDC14A, PDXK, MKNK1, PDLIM4, STK16, LY6D, EIF3B, EIF3D, EIF3F, EED, CTNNAL1, HRK, TNFSF12, RIOK3, TNFRSF10D, TNFRSF10C, CDKL1,
CES2, SOCS2, DLEU2, TSC22D1, VNN1, SGPL1, EIF2B5, EIF2S2, BUD31, MTMR3, PRP4K, CACNA1H, PHOX2B, H3C7, H2AC11, USP13, WASL, NOL3, KALRN, SLC13A2, PAPSS1, P2RX6, ATG12, PCSK7, MYOM2,
OSMR, LGI1, MYO18A, DHRS3, RPS6KA5, BCL7B, COPB2, SOCS6, ASIC3, CNOT8, ITGBL1, ZFYVE9, LPXN, TMPRSS11D, NCR2, GGPS1, EIF4E2, ONECUT2, SLC4A7, GAL3ST1, LITAF, APBA3, MRPL33, CHD1L, PDIA4,
CARTPT, FEZ1, SOCS5, SDC3, CEP57, ULK2, HERPUD1, SEMA3E, KNTC1, SLK, SNPH, STARD8, TOX, RASSF2, DLGAP5, SCRN1, RHOBTB1, SNAP91, TELO2, MRC2, HS3ST2, HS3ST1, CCS, RCE1, DMTF1,
SH2B3, RANBP9, DNAJB6, DPP3, PPIF, ARPC2, ARL4C, PLXNC1, ATP6AP2, LPAR6, WASF2, TENM1, RBM6, RNF41, ALG3, DHRS2, OLIG2, CTDSPL, ANGPTL7, TRIB1, CD96, STX6, RABEPK, GLYAT, SPRY1,
CNKSR1, UBE4B, LANCL1, CRISP3, B3GNT3, HMGB1P5, LYPLA1, FBLN5, RNASEH2A, ARL6IP5, SPTLC1, ARFGEF1, PRPF8, RBCK1, ARID3B, CAMKK2, CELF2, KLF1, GNA13, CLDN16, CERS1, OGA, SIX2, RBBP9, RAI2,
MASP2, TRAF3IP2, ZMYND11, DHS, ZNF266, NCKAP1, HCP5, CPSF4, MTMR11, EHD1, STARD3, TOMM34, EBNA1BP2, SLC27A3, TLK2, KLK11, RAB35, DSTN, NUDT21, CNTRL, RAPGEF4, TRIM31, TRIOBP, PRSS23, ATE1,
CIT, BTN3A1, CD160, POLR3A, POPDC1, ADAMTS6, MAP4K1, ANXA10, DDX20, PDCD10, SLC6A14, MGAT4A, U2AF2, NID2, ITGA11, MRAS, MTF2, LMTK2, CHSY1, FNDC3A, DIS3, RUFY3, TRAK1, CD93, SCAP,
SNW1, KIN, TRIM32, AKR7A3, NINL, MAST1, RAB21, STK38L, SPEN, FAIM2, PALLD, MYT1L, NCOA6, KDM4C, PPRC1, ZC3H13, ARHGAP26, TTLL5, KIF1B, SPART, TOGARAM1, PLXND1, MAPK8IP3, LARP4B, RCOR1,
FAM168A, NBEAL2, MCF2L, SIN3B, SYNM, LARP1, RHOQ, PES1, NNT, PSD4, WBP2, DDAH1, CASP14, SSBP2, PPP1R15A, PLXNB2, GABARAPL1, TFIP11, FJX1, PRPF6, RASGRP3, GCA, PRKD2, MPC2, MXRA5,
ABI3BP, PTPN23, SIN3A, PNKD, SH2B1, TIPARP, NGDN, DNM3, KLK13, TIAM2, FBXO22, FGF20, FGF21, MYCBP, HSPB8, LHX6, SEZ6L2, SLC17A5, CNNM4, TIMM13, RGS17, MYEOV, SNORD43, CYFIP2, BEX3,
FOXD3, MLH3, ATP2C1, EIF2AK1, HSPB7, PALD1, NAAA, SALL3, RND1, CRCP, BMP10, TNRC6A, RPS6KA6, PCSK1N, STK39, DESI1, MAT2B, IGHV1-12, DCPS, GIT1, KLF15, ASAP1-IT1, C1GALT1C1, FHOD1, CTNNA3,
CLEC2D, TMOD3, PARVB, TFCP2L1, CNOT7, LINC00312, PADI1, MDFIC, UBQLN1, TBX21, TLX3, G0S2, ARHGEF4, LAP3, ATL1, MLXIPL, ABHD5, METTL9, KMT5B, SBDS, CHCHD2, GPN3, MARCHF2, PIPOX, TFDP3,
BPIFA1, SPMAP2, DACT1, TAOK3, CHST15, CRLF3, SNX9, REV1, GTSE1, RAB14, CYRIB, RTRAF, GINS2, RAB23, UIMC1, LUC7L3, STK26, SIX4, FGFRL1, GPR87, PPIL3, POLE3, H2BC12L, CYCS, TREM2,
SLC38A2, PRMT7, TMCO1, PCDH18, ROBO4, ING3, UGT1A5, PARP14, UGT1A3, MARCHF5, RNF111, TRIT1, TENT5C, TEX10, BLTP3A, SEMA4C, YTHDF1, CMTM6, ODAM, MARCHF1, FKBP14, EPN3, TMEM45A, FANCL, MSTO1,
PNPO, RCBTB1, NAT10, MOB1A, SLC29A3, DRAM1, TMEM176A, ZNF331, TNFRSF19, SOX6, PLXNA3, CDKN2AIP, ASAP3, CHD7, TMEM127, HIF1AN, VAC14, WDR11, ATF7IP, OGDHL, DHX32, DEPDC1B, SELENOS, EAF2, GPRC5C,
DEFB103B, ERBIN, APOM, NSFL1C, KLHL7, RNF17, STK31, LRRC8A, BEX4, PARD3, SLC2A9, SUCNR1, FMN2, TCEAL7, COXFA4L2, EXOSC5, PAK6, DUSP22, MFF, KNL1, CD177, RALGAPB, SLURP1, PELI1, ZMIZ1,
RHOJ, SPC25, ABHD6, AS3MT, RHBDD2, REXO1, PPM1H, NLN, ARID1B, MAVS, EP400, ZBTB4, PHRF1, MAGEE1, METTL14, SCUBE2, ZNF410, WFDC1, NLRC4, SELENOK, UBL5, SENP2, RXFP1, ELAC2, MIIP,
PCGEM1, TSPYL2, PERP, PARVG, TNMD, FN3K, ADGRL4, XYLT2, NCAPG, PDLIM2, ZMAT3, CDH22, ATG3, PDIA2, CREB3L2, ILRUN, MICAL1, GINS3, TUT1, USP46, NIBAN2, WNK2, CYREN, CUEDC2, NABP2,
CARD14, DHX58, RETREG2, EFHD2, FYCO1, GALNT14, RHBDF2, HECTD3, VEPH1, ZDHHC14, STEAP4, MYH14, METTL8, PIP4K2C, AGBL2, ZNF671, ATAD5, SCD5, DOCK5, TRPM3, MUS81, FBXO11, PREX2, MED28, PNPLA3,
SLC19A3, SRCIN1, POLR1HASP, EGFL8, ACTL8, CCNL2, RAB1B, KIF18A, PITPNM3, NUF2, TMUB1, TEX101, FAM107B, FERMT3, RIOK1, HMCN1, MRO, CDCA7, SPRTN, RASSF4, CCDC8, WDR54, ZRANB3, EVA1A, ARID5B,
CHCHD5, SARNP, ZBED3, LZTS2, MAP3K21, LCOR, SLX4, ACRBP, ACSS1, LCS1, IL38, DPY30, LOXL3, CNDP1, LINC00467, RSPO3, ZNF382, UBASH3B, RBM17, RERG, BAGE4, ALG2, NKD1, SLC45A3, CNOT12,
NAV3, DYNC2I2, PHLDB2, UCN2, OTULIN, MLIP, MCU, LINC00473, FMNL3, CERS5, CCDC34, ACY3, YTHDC1, TIMD4, ZNF300, CCNQ, GLYATL1, CRB3, MARCHF9, CLEC6A, TTYH2, EPSTI1, BMS1P20, PHF21B, SLC52A3,
LMTK3, OSBPL5, EPB41L4A-AS1, OMA1, ALPK2, DNTTIP1, FOXP4, RBP7, LYPD1, THEM4, PCAT4, MMP21, LARGE2, LRIG3, JDP2, MTFMT, ZG16B, B4GALNT2, PIGU, NMS, DIS3L2, ACVR1C, TRIM71, CD200R1, ZFP42,
TAAR1, ADHFE1, PIP5KL1, SELENOM, NEK7, ZBTB46, MIB2, PRICKLE1, E2F7, KRT80, A2ML1, LINC00052, CMTM4, MGAT5B, EME1, WIPF2, ZNF582, LINC00662, DTX3L, SGO1, CCDC80, FGD5, IGSF11, PRAG1, ESCO2,
LRATD2, TMEM74, SPAAR, FMR1NB, MAGEB6, SLC35G1, FSIP1, SLFN5, PARP15, MIER3, ADAMTS18, NLRP6, CRTC2, GKN2, CRYGEP, FBXO45, CENPV, TRIM65, LGI3, C9orf72, CT83, SLC25A43, HIPK1, DIPK2A, SAMD9L,
SMTNL1, FOLH1B, ENKUR, VWCE, DDIAS, LTO1, KDM1B, SPDYA, VAMAS6, CADM2, MSRB3, ZDHHC20, NPNT, PTF1A, TIPRL, SELENOH, SBF2-AS1, RASSF3, B4GALNT3, LAMA1, DYNAP, CXCL17, WDR62, RSPO1, ZNF326,
MIF-AS1, CAGE1, P2RY8, CLEC4D, HSR, TFAP2E, LINC01139, ARMH1, TSPAN33, RSPO2, VWA2, GOLGA6A, NANOS3, ZFP57, LINC01193, SKA2, ZACN, CYCSP38, MIA3, IL31, SNHG5, SERP2, SAMD5, CSAG3, SERPINA2,
LOC390714, USP17L9P, GSEC, FENDRR, LINC00668, CCSER1, KLHL31, HOXB-AS3, MIR101-1, MIR181A2, MIR184, MIR197, MIR24-1, MIR28, TNFSF12-TNFSF13, DEFB103A, LINC00857, MIR323A, MIR337, MIR345, MIR346, MIR376C, PALM2AKAP2, LNCR1, PLF,
DUXAP10, CT45A1, MIR448, MIR18B, MIR489, MIR511, MIR520F, MIR520C, KLKP1, MIR487A, MNX1-AS1, SCFV, ANXA8, WASH6P, SFTPA1, RUMY2, H3P38, H3P37, MIR542, SCARNA22, MIR551A, MIR577, MIR605, MIR615, MIR629,
MIR639, MIR650, MIR652, MIR660, MIR661, D2HGDH, USP17L24, USP17L25, USP17L26, USP17L27, USP17L28, USP17L29, USP17L30, RUMY1, MIR769, MIR765, KTWS, MIR876, MIR147B, MIR297, IQANK1, TSTD1, KIR2DS2, MFT2, MEF2B
